Organism: Homo sapiens
Source: DGIdb

Targets (11):
- AQP4 (aquaporin 4): PharmGKB
- C5 (complement C5): inhibitor; ChEMBL, PharmGKB, TEND, TdgClinicalTrial
- CFH (complement factor H): PharmGKB
- CHRNA1 (cholinergic receptor nicotinic alpha 1 subunit): PharmGKB
- CHRNA3 (cholinergic receptor nicotinic alpha 3 subunit): PharmGKB
- CHRNA4 (cholinergic receptor nicotinic alpha 4 subunit): PharmGKB
- CHRNA5 (cholinergic receptor nicotinic alpha 5 subunit): PharmGKB
- CHRNA6 (cholinergic receptor nicotinic alpha 6 subunit): PharmGKB
- CHRNA7 (cholinergic receptor nicotinic alpha 7 subunit): PharmGKB
- CHRNB1 (cholinergic receptor nicotinic beta 1 subunit): PharmGKB
- CHRNE (cholinergic receptor nicotinic epsilon subunit): PharmGKB

Compound: ECULIZUMAB
